Organism: Mus musculus
Source: ChIP-Atlas target genes
Method: ChIP-seq peaks within 1 kb of the transcription start site, averaged over public experiments; at most 1,000 genes are listed

Genes ranked by mean peak score (9):
Vmn2r4, Asmt, Sfi1, Sspn, Dux, Arl9, Or11m3, Rragd, Krtap9-22

Factor: Sox13 (SRY (sex determining region Y)-box 13)
